Organism: Mus musculus
Source: singleCellBase
Tissue: Cerebella

Markers, PMID 30220501 (4):
Hba-a2 Alas2 Fech Hbb-bt

Cell type: Erythrocytes, Cerebella
Papers: A Single-Cell Transcriptional Atlas of the Developing Murine Cerebellum
